5'-3' exonuclease activity
Nakaseomyces glabratus CBS 138, Gene Ontology annotations

Catalysis of the hydrolysis of ester linkages within nucleic acids by removing nucleotide residues from the 5' end.

Identifier: GO:0008409
Parent terms: is a exonuclease activity
Child terms with annotated genes: 5'-3' DNA exonuclease activity (2)
Aspect: molecular function
Evidence codes: IEA electronic annotation

Genes annotated directly (1):
- CAGL0L05874g: enables, IEA

Further genes annotated to more specific terms (2):
- CAGL0M05577g
- CAGL0K11506g
